Organism: Homo sapiens
Source: Enrichr library GO Biological Process 2026
Set type: genes annotated to a Gene Ontology biological process
Resource: http://www.geneontology.org/

Genes (9):
- CHRM1 (cholinergic receptor muscarinic 1)
- NOTCH1 (notch receptor 1)
- HES1 (hes family bHLH transcription factor 1)
- PRKCH (protein kinase C eta)
- IL6 (interleukin 6)
- PRKCI (protein kinase C iota)
- TNF (tumor necrosis factor)
- IL1B (interleukin 1 beta)
- SOX11 (SRY-box transcription factor 11)

Set: Regulation of Glial Cell Proliferation (GO:0060251)
